Organism: Homo sapiens
Source: Enrichr library PFOCR Pathways 2023
Set type: genes read from a pathway figure of a published paper
Resource: https://pfocr.wikipathways.org/

Genes (9):
BRAF, EIF4E, PTEN, RHEB, TSC1, IRS1, PDK1, MTOR, TNF

Gene list: PMC4767459 F2
Study: PMC4767459
